Kinase: TBCK (TBC1 domain containing kinase)
Species: Homo sapiens
Database: KEA3, ARCHS4.coexp library
Content: genes co-expressed with the kinase across public RNA-seq samples

Co-expressed genes (300):
ABCA9, ABCC9, ABHD1, ACBD7, ACOT11, ACSM2A, ACSM2B, ADAM32, ADAMTS7P3, ADAMTSL3, AGO3, AK9, AKR1B15, ALG11, ALG1L1P, ALOXE3, ANKRD20A19P, ANKRD36, ANKRD36BP2, AP4S1, APOL4, ARHGAP28, ARHGEF9, ASB3, ASB4,
ASPA, ASTN2, ATP10B, ATP9B, ATXN3, B4GALNT2, BAZ2B, BLOC1S6, C1GALT1P1, CA5A, CABP4, CACNA1I, CACNB4, CALHM4, CAPN10, CAPS2, CCDC122, CCDC125, CCDC144A, CCDC169, CCDC171, CCDC30, CCDC90B, CDKL5, CFAP221,
CFAP54, CFAP69, CFAP92, CFL1P1, CLN5, CSMD3, CSPG4P12, CYB5R4, CYB5R5, CYP27C1, CYP3A5, CYP46A1, CYSLTR1, DBX1, DCDC1, DDHD1, DELEC1, DMWD, DNAJC10, DNASE1, DPY19L2P2, DRC8, DYNAP, EFCAB12, EFCAB3,
EFCAB6, EFHC1, EPB41L4A, EPPIN, ERVW-1, ESPNL, EYS, FAM170A, FAM221A, FAM227A, FAM227B, FAM228B, FAM47E, FBXL2, FBXO15, FCRL5, FEN1P1, FER, FGF13, FIGNL2, FOXL2NB, FRK, FSIP2, GADL1, GALR1,
GLB1L3, GLIPR1L2, GLRA4, GOLGA6L4, GPR137C, GPR32, GPR88, GRAMD4P3, GRID2, GSTA4, GSTO2, GTF2IP7, GTF2IRD2, GUSBP2, GYG2P1, HCAR1, HELB, HLA-L, HNRNPA1P54, HTN1, HTN3, HTRA4, HYKK, ICAM5, IGFL4,
IGLVIV-59, INO80C, INTU, IQCF3, IRAK1BP1, KCNB1, KCNE4, KCNV1, KIAA1328, KIAA2012, KIF6, KIR3DX1, KLF8, KRT8P13, KRT8P21, KRT8P34, KRT8P37, KRT8P46, LARP7P3, LDHAL6CP, LHFPL5, LINC00680, LINC02210, LRRC49, LRRTM4,
LY9, MAGI2, MAPK10, MARK2P17, MBD5, MCF2L2, MCHR1, MGAT4C, MIPOL1, MORC4, MPPED2, MPV17L, MRPS5, MYLK3, MYO16, MYORG, NEDD4, NEK4, NPAP1, NPFFR1, NXNL2, ODF2L, OLA1P3, OPN4, OPRD1,
OPRM1, OR10G9, OR11A1, OR2T3, OR2T34, OR4A14P, OR5M7P, OR7D2, ORC4, PACRGL, PARP15, PATE4, PCDHA4, PEAK1, PGBD2, PGM5P2, PKD1L2, POTEC, POU5F2, PPIAP25, PPIP5K2, PPP1R26P4, PPP5D1P, PRAMEF34P, PRDM5,
PUS7L, RAG2, RASEF, RDH16, REV3L, REXO1L1P, REXO1L6P, RGSL1, RNFT2, RPAP2, RUFY3, SALL4P5, SCART1, SETSIP, SFT2D2, SH3PXD2B, SHC4, SHISA9, SHPRH, SLC14A2, SLC22A25, SLC25A1P1, SLC7A14, SLC7A4, SLFN12L,
SOX11, SPAG16, SPATA6L, SPICE1, SPTLC3, SRD5A1, SSBP2, STK33, SULT1B1, SZT2, TCAF2, TCEANC2, TCF23, TCF4, TCTN1, TEX35, TEX9, TIGD1, TMC2, TMEM182, TMEM212, TMEM45A, TOGARAM2, TPH2, TRAPPC3L,
TRIM73, TRMT9B, TTC3, TTC6, TTC7B, UGGT2, UNC80, USP33, UTS2B, VN1R64P, VPS13B, WDPCP, WDR72, WDR87, WFDC1, WHAMMP3, WNT4, WTIP, ZBTB46, ZBTB8B, ZDHHC15, ZNF19, ZNF280D, ZNF292, ZNF37A,
ZNF37BP, ZNF382, ZNF429, ZNF431, ZNF445, ZNF471, ZNF480, ZNF483, ZNF506, ZNF519, ZNF559-ZNF177, ZNF562, ZNF605, ZNF667, ZNF670-ZNF695, ZNF671, ZNF674, ZNF713, ZNF774, ZNF780A, ZNF793, ZNF8, ZNF891, ZNF91, ZSCAN30
